Relations of Homo sapiens KCTD21 in curated interaction databases, through Pathway Commons

KCTD21 interacts with ANKRD39 (BioGRID) [PMID 33961781]; ATP1A2 (BioGRID) [PMID 31685809]; C22orf15 (IntAct/BioGRID) [PMID 32296183, 33961781]; CEP97 (BioGRID) [PMID 30404837]; CRLF3 (IntAct/BioGRID) [PMID 32296183]; CUL3 (IntAct/BioGRID) [PMID 21145461]; DDX39A (BioGRID) [PMID 32393512]; DNAJB11 (IntAct/BioGRID) [PMID 26186194, 28514442, 33961781]; DOC2A (IntAct/BioGRID) [PMID 26186194, 28514442, 33961781]; DUSP22 (IntAct/BioGRID) [PMID 28514442, 33961781]; KCTD11 (IntAct) [PMID 21472142]; KCTD15 (BioGRID) [PMID 31685809]; KCTD6 (IntAct) [PMID 21472142]; KLHL14 (IntAct/BioGRID) [PMID 26186194, 28514442, 33961781]; LILRA6 (BioGRID) [PMID 28514442, 33961781]; LILRB3 (IntAct/BioGRID) [PMID 28514442, 33961781]; LINC02870 (BioGRID) [PMID 33961781]; LONRF1 (IntAct/BioGRID) [PMID 32296183]; LSM12 (BioGRID) [PMID 33961781]; MAD2L1 (BioGRID) [PMID 31685809]; MAGED1 (BioGRID) [PMID 31685809]; MRGBP (IntAct/BioGRID) [PMID 28514442, 33961781]; NMRK1 (IntAct/BioGRID) [PMID 32296183]; NTAQ1 (IntAct/BioGRID) [PMID 32296183]; NUDCD1 (IntAct) [PMID 29021621].
KCTD21 interacts with PIGR (BioGRID) [PMID 31685809]; PPL (IntAct/BioGRID) [PMID 32296183]; RNF25 (IntAct/BioGRID) [PMID 32296183]; SEC61A1 (BioGRID) [PMID 31685809]; SOX2 (BioGRID) [PMID 34732716]; TIMM50 (BioGRID) [PMID 31685809]; TNFAIP6 (BioGRID) [PMID 33961781]; TRIB2 (IntAct/BioGRID) [PMID 28514442, 33961781]; TRIM28 (BioGRID) [PMID 31685809]; UFM1 (IntAct/BioGRID) [PMID 32296183]; WDFY1 (IntAct/BioGRID) [PMID 28514442, 33961781]; ZMYND19 (IntAct/BioGRID) [PMID 32296183].